# regulation of hippo signaling

Organism: Danio rerio
Source: Gene Ontology annotations
Aspect: biological process
Evidence codes: IBA biological aspect of ancestor

Any process that modulates the frequency, rate or extent of hippo signaling.

Genes annotated directly (1):
- nek8 (NIMA-related kinase 8): involved in, IBA

Further genes annotated to more specific terms (10):
- adgrl2a (adhesion G protein-coupled receptor L2a)
- ajuba (ajuba LIM protein)
- dlg5b.1 (discs large MAGUK scaffold protein 5b, tandem duplicate 1)
- ptpn21 (protein tyrosine phosphatase non-receptor type 21)
- si:dkey-6n21.12 (si:dkey-6n21.12)
- strip1 (striatin interacting protein 1)
- strip2 (striatin interacting protein 2)
- strn4 (striatin, calmodulin binding protein 4)
- wtip (WT1 interacting protein)
- zgc:172136 (zgc:172136)

Identifier: GO:0035330
Synonyms: regulation of hippo signaling pathway
Parent terms: is a regulation of intracellular signal transduction
Regulates: regulates hippo signaling
Child terms with annotated genes: negative regulation of hippo signaling (7); positive regulation of hippo signaling (3)
